rhombomere 6 development
Mus musculus, Gene Ontology annotations

The process whose specific outcome is the progression of rhombomere 6 over time, from its formation to the mature structure. Rhombomeres are transverse segments of the developing rhombencephalon. Rhombomeres are lineage restricted, express different genes from one another, and adopt different developmental fates. Rhombomeres are numbered in anterior to posterior order.

Identifier: GO:0021572
Parent terms: is a rhombomere development
Aspect: biological process
Evidence codes: IMP mutant phenotype

Genes annotated directly (1):
- Mafb (MAF bZIP transcription factor B): acts upstream of or within, IMP (results in development of rhombomere 6) PMID:7925021
